# Elg1 RFC-like complex (GO:0031391)

Organism: Homo sapiens
Source: miEAA, GO Annotations indirect mature

microRNAs (55):
- hsa-miR-16-5p
- hsa-miR-424-5p
- hsa-miR-6788-5p
- hsa-miR-6838-5p
- hsa-miR-193b-3p
- hsa-miR-1233-5p
- hsa-miR-222-3p
- hsa-miR-15b-5p
- hsa-miR-32-3p
- hsa-miR-8080
- hsa-miR-646
- hsa-miR-195-5p
- hsa-miR-5692b
- hsa-miR-3117-5p
- hsa-miR-8085
- hsa-miR-1277-5p
- hsa-miR-194-3p
- hsa-miR-200a-5p
- hsa-miR-215-5p
- hsa-miR-921
- hsa-miR-508-3p
- hsa-miR-324-3p
- hsa-miR-4427
- hsa-miR-6731-5p
- hsa-miR-33a-3p
- hsa-miR-200b-5p
- hsa-miR-4676-5p
- hsa-miR-6778-5p
- hsa-miR-30c-1-3p
- hsa-miR-497-5p
- hsa-miR-122b-5p
- hsa-miR-6816-3p
- hsa-miR-5187-3p
- hsa-miR-503-5p
- hsa-miR-5692c
- hsa-miR-4524b-5p
- hsa-miR-4477b
- hsa-miR-409-3p
- hsa-miR-6878-5p
- hsa-miR-548c-3p
- hsa-miR-5186
- hsa-miR-4274
- hsa-miR-192-5p
- hsa-miR-4680-3p
- hsa-miR-3606-5p
- hsa-miR-3200-5p
- hsa-miR-3163
- hsa-miR-218-5p
- hsa-miR-30c-2-3p
- hsa-miR-575
- hsa-miR-4519
- hsa-miR-4524a-5p
- hsa-miR-374b-3p
- hsa-miR-93-3p
- hsa-miR-15a-5p
